Pathway: tioguanine pharmacodynamics pathway
Species: Rattus norvegicus
Database: Rat Genome Database Pathway Ontology annotations
Description: The pathway of teniposide-target interactions and of the biochemical or physiological responses to drug. The drug is used in the treatment of several leukemia types, ulcerative colitis and some autoimmune diseases. Derivatives of tioguanine exert several cytotoxic effects. Genetic variations can cause differences in the response of the organism to the drug.
Identifier: PW:0002394
Parent terms: is a tioguanine drug pathway
Evidence codes: ISO sequence orthology

Genes annotated directly: ISO from SMPDB (47):
Adk, Nudt5, Guk1, Aprt, Gucy1a2, Prps1l1, Itpa, Adsl, Slc28a3, Tpmt, Gucy1b1, Ppat, Txn1, Rrm2, Paics, Entpd8, Adcy10, Rrm1, Xdh, Impdh1, Aox1, Nme6, Pfas, Nt5c2, Atad1,
Gmpr, Abcc5, Gda, Pde10a, Hprt1, Pde4d, Slc29a2, Ampd1, Pnp, Rac1, Nudt2, Ak1, Ada, Adss2, Abcc4, Entpd5, Slc28a2, Slc29a1, Dguok, Gart, Atic, Gmps
